Organism: Canis lupus familiaris
Source: Gene Ontology annotations
Aspect: biological process
Evidence codes: IBA biological aspect of ancestor; IEA electronic annotation

Genes annotated directly (3):
- KIT (KIT proto-oncogene, receptor tyrosine kinase): involved in, IEA
- SALL1 (spalt like transcription factor 1): involved in, IEA
- AMH (anti-Mullerian hormone): involved in, IEA; IBA

Further genes annotated to more specific terms (64):
A0A8I3N5M8, A0A8I3NGL4, A0A8I3QCN3, A0A8I3S364, A0A8I3S664, ACE, ADAM18, ADAM1A, ADAM2, ADAM20, ADAM21, ADAM29, AR, BIK, CCDC182, CEBPB, COL9A3, CYP19A1, DNAAF11, EIF2B2, EIF2B5, FGF9, FSHB, FSHR, GATA1,
GATA3, GATA4, GATA6, GJA1, ING2, INHBA, KITLG, LHB, LHCGR, LOC119869018, LOC119872887, LOC119876498, LOC119877581, LOC475575, LOC482849, LOC486076, LOC607729, LSM14B, NKX3-1, NPPC, NPR2, NUP107, QSOX2, RAB13, RARA,
REN, SIX4, SLIT3, SOX9, SRD5A1, SRD5A2, TFAP2C, TGFB2, UTF1, WNT2B, WNT5A, WT1, ZFP42, ZNF830

GO term: gonad development
The process whose specific outcome is the progression of the gonad over time, from its formation to the mature structure. The gonad is an animal organ that produces gametes; in some species it also produces hormones.
Identifier: GO:0008406
Synonyms: gonadogenesis
Parent terms: is a animal organ development; is a reproductive structure development; part of development of primary sexual characteristics
Child terms with annotated genes: gonadal mesoderm development (1); male gonad development (51); female gonad development (20)
